EPHB2 human kinase ARCHS4 coexpression
Homo sapiens, Enrichr library ARCHS4 Kinases Coexp

Set type: genes whose expression correlates most with the named gene across public RNA-seq samples
Resource: http://amp.pharm.mssm.edu/archs4

Genes (299):
EFNB1, BEX3, TENM3, RCN2, LLGL1, INA, ADGRL3, FZD3, SRGAP3, TMSB15A, AFAP1, FSCN1, BOC, IGDCC3, CTNND1, POU4F1, TMEM132A, SOX2, ZFTA, VASH1, SLIT1, PCBP4, TSPAN11, NR2F1, MEX3A,
SRC, AUTS2, DISP3, MAP6, ZSWIM6, BRI3, ABI2, TCEAL7, CD151, KIF1B, C1QA, NKAIN1, MTCL3, ZNF462, TCEAL9, TBC1D16, ITSN1, DMRTA2, MTCL2, SH3PXD2B, ACTG1, ROBO1, PTN, FUCA1, TSPAN5,
EPHA4, SELENON, TEAD2, BRSK2, NRP2, TTYH3, DBN1, SETBP1, B4GALNT4, CASK, WSCD1, CRACD, NAV2, TENM2, NREP, FPR3, SIPA1L2, TUBB, GPRIN1, NXN, FGD1, DTX4, SORCS2, WNT5B, MDK,
DCHS1, GSK3B, MEIS3, IGF2BP2, KLHDC8A, FBLIM1, NHLH2, FAM171A2, SPSB4, DCC, JAG1, KIAA1549, CELF3, RP11-382A20.3, IGFBPL1, MAP2, PBX1, SEMA6B, NHLH1, NKAIN4, SOX21, IGLON5, SH3BP4, HMGA2, GPR173,
LGMN, SOX1, TMSB10, FOXA2, TUBB3, POU3F3, RPL31, RTL6, CACNB3, EFS, MIB1, TGFBI, PTPRO, STMN4, EN2, BASP1, STAB1, DYNC1I2, DRAXIN, VANGL2, MAP1B, AFDN, DCX, LMX1A, RBP1,
VSIG4, ADGRL2, GRIA1, RCN1, TENM4, CELSR3, MEX3D, NR2F2, ARK2C, PPP2CB, AP2A2, SEPTIN3, ELAVL3, POU3F4, NSG2, MRC2, TMEM51, CSNK1E, FAM20C, SBK1, KIF5C, ACVR1B, RPL37A, MAP4K4, MEGF8,
EXT1, MMP14, SDK2, TMSB15B, STOX2, CELF5, UCHL1, STMN1, PLPPR3, RGMA, RHBDL3, CDH4, AGPAT4, KIRREL1, MN1, EBF3, PLD3, TRIM2, CDH24, PLXNA1, PLXNA2, ELAVL2, PAFAH1B3, NDN, ASIC1,
SDK1, DLGAP4, ALDH7A1, NCAM1, TOX3, RPL9, SSBP3, TRIM67, ENG, ARHGEF40, TPBG, CELSR2, FAT4, ZNF532, CACNG4, MARCHF4, CHD7, MSANTD3-TMEFF1, RBFOX2, KHDRBS1, AGAP1, TTC3, TSPAN18, POU3F2, SOX12,
SHH, RP3-403A15.5, MTATP8P2, CDC42BPB, IL18BP, CRMP1, CBARP, PTPRS, MAGED1, MYEF2, PXDN, DPYSL5, SPATS2L, CD276, ADAMTS7, DPYSL3, DMBX1, RND2, JPT1, DDAH2, ZMIZ1, FRMD4A, RCOR2, TCAF1, FAT3,
FZD2, MYL6, NOVA1, PTCH1, RFX4, STMN2, WLS, CKAP4, ELAVL4, PCDHGB6, MAGED4, PCDH8, RP11-182N22.7, RAI14, ZNF618, VIM, SEMA5B, DACH1, CSRNP3, DPYSL4, CTNND2, TMEFF1, NES, TUBB2B, SMARCA4,
NAV1, GOLM1, EFNB2, MAGED4B, NETO2, NT5DC2, APC2, NBEAL1, GDAP1L1, GPC1, COL4A6, DYNC1LI2, ADGRV1, DCLK2, CLIP2, C1QC, TUBA1A, CHRNA7, CYP51A1P1, PTPRD, GAL3ST4, CACNG7, PHF21B, GTF2IP1, FJX1,
PLEKHG5, MID1, RPL37, NPAS3, RTN4, FAM171A1, ARHGAP21, CHST3, NEO1, ANKRD13B, NLGN3, GNB1, POU3F1, GAP43, CNTFR, SEPTIN11, PCGF2, ZNF608, GPC2, CDH2, PTMS, NKX6-1, ZNF423, IER5L
